Organism: Homo sapiens
Source: miEAA, miRPathDB GO Biological process mature

microRNAs (2):
- hsa-miR-335-5p
- hsa-miR-4776-5p

microRNA set: chloride transport
